# Goblet cells, Small intestine

Organism: Mus musculus
Source: singleCellBase
Tissue: Small intestine

Markers, PMID 28467820 (2):
Muc2, Guca2a

Markers, PMID 28686870 (2):
Guca2a, Muc2

Markers, PMID 30526881 (2):
- Spink4 (serine peptidase inhibitor, Kazal type 4)
- Atoh1 (atonal bHLH transcription factor 1)

Markers, PMID 31092921 (1):
- Muc2 (mucin 2)

Markers, PMID 31195149 (1):
Muc2

Papers: Non-equivalence of Wnt and R-spondin ligands during Lgr5+ intestinal stem cell self-renewal | Intestinal Enteroendocrine Lineage Cells Possess Homeostatic and Injury-Inducible Stem Cell Activity | Human Intestinal Organoids Maintain Self-Renewal Capacity and Cellular Diversity in Niche-Inspired Culture Condition | Tracing the origin of adult intestinal stem cells | Single-Cell Analysis Reveals Regional Reprogramming During Adaptation to Massive Small Bowel Resection in Mice
